Organism: Gallus gallus
Source: Gene Ontology annotations
Aspect: molecular function
Evidence codes: IBA biological aspect of ancestor; IEA electronic annotation

Genes annotated directly (2):
- NUDT15 (nudix hydrolase 15): enables, IBA; IEA
- NUDT1 (nudix hydrolase 1): enables, IEA

GO term: 8-oxo-7,8-dihydrodeoxyguanosine triphosphate pyrophosphatase activity
Catalysis of the reaction: 8-oxo-7,8-dihydrodeoxyguanosine-triphosphate (8-oxo-dGTP) + H2O = 8-oxo-7,8-dihydrodeoxyguanosine phosphate (8-oxo-dGMP) + diphosphate. 8-oxo-dGTP is the oxidised form of the free guanine nucleotide and can act as a potent mutagenic substrate for DNA synthesis causing transversion mutations. 8-oxo-dGTPase hydrolyses 8-oxo-dGTP to its monophosphate form to prevent the misincorporation of 8-oxo-dGTP into cellular DNA.
Identifier: GO:0035539
Synonyms: 8-oxo-7,8-dihydro-2'-deoxyguanosine 5'-triphosphate pyrophosphohydrolase activity; 8-oxo-7,8-dihydro-deoxyguanosine triphosphate pyrophosphatase activity; 8-oxo-7,8-dihydrodeoxyguanosine triphosphatase activity; 8-oxo-dGTP pyrophosphohydrolase activity; 8-oxo-dGTPase activity
Parent terms: is a nucleoside triphosphate diphosphatase activity
